# 'de novo' AMP biosynthetic process

Organism: Sus scrofa
Source: Gene Ontology annotations
Aspect: biological process
Evidence codes: IBA biological aspect of ancestor; IEA electronic annotation

The chemical reactions and pathways resulting in the formation of adenosine monophosphate (AMP) from inosine 5'-monophosphate (IMP).

Genes annotated directly (6):
- ADSL (adenylosuccinate lyase): involved in, IBA; IEA
- ADSS1 (adenylosuccinate synthase 1): involved in, IBA; IEA
- ADSS2 (adenylosuccinate synthase 2): involved in, IBA; IEA
- ATIC (5-aminoimidazole-4-carboxamide ribonucleotide formyltransferase/IMP cyclohydrolase): involved in, IEA
- GART (phosphoribosylglycinamide formyltransferase, phosphoribosylglycinamide synthetase, phosphoribosylaminoimidazole synthetase): involved in, IEA
- PPAT (phosphoribosyl pyrophosphate amidotransferase): involved in, IEA

Identifier: GO:0044208
Parent terms: is a AMP biosynthetic process
